Organism: Homo sapiens
Source: Gene Ontology annotations
Aspect: biological process
Further genes annotated only to more specific terms: 1009
Evidence codes: IEA electronic annotation

Genes annotated directly: involved in, IEA (12):
ADCY3, ATM, ICAM1, IGF1R, INPP5K, INS, KAT5, P2RY6, PARP1, TNFAIP3, TRAF6, TRPA1

GO term: cellular response to oxygen-containing compound
Any process that results in a change in state or activity of a cell (in terms of movement, secretion, enzyme production, gene expression, etc.) as a result of an oxygen-containing compound stimulus.
Identifier: GO:1901701
Synonyms: cellular response to oxygen molecular entity
Parent terms: is a cellular response to chemical stimulus; is a response to oxygen-containing compound
Child terms with annotated genes: cellular response to reactive oxygen species (116); cellular response to trichostatin A (1); cellular response to sterol (23); cellular response to methionine (5); cellular response to lipopolysaccharide (183); cellular response to lipoteichoic acid (8); cellular response to peptidoglycan (6); cellular response to muramyl dipeptide (10); cellular response to folic acid (3); cellular response to L-leucine (13); cellular response to carbon dioxide (2); cellular response to retinoic acid (61); cellular response to vitamin D (15); cellular response to vitamin E (1); cellular response to cocaine (7); cellular response to ATP (18); cellular response to cAMP (52); cellular response to cGMP (7); cellular response to carbohydrate stimulus (94); cellular response to ether (11); cellular response to peptide hormone stimulus (265); cellular response to estradiol stimulus (34); cellular response to fatty acid (40); cellular response to triglyceride (2); cellular response to hydroperoxide (6); cellular response to water stimulus (5); cellular response to heparin (3); cellular response to mycophenolic acid (2); cellular response to nitric oxide (16); cellular response to catecholamine stimulus (47); cellular response to sodium dodecyl sulfate (1); cellular response to selenite ion (1); cellular response to actinomycin D (1); cellular response to dithiothreitol (1); cellular response to cytochalasin B (1); cellular response to glutathione (1); cellular response to thyroxine stimulus (2); cellular response to alcohol (96); cellular response to aldehyde (24); cellular response to ketone (93); cellular response to bile acid (4); cellular response to L-arginine (4); cellular response to arsenite(3-) (1); cellular response to arsenite ion (3); cellular response to serotonin (3); cellular response to acadesine (1); cellular response to tetrahydrofolate (1); cellular response to 1-oleoyl-sn-glycerol 3-phosphate (1); cellular response to glycoprotein (4); cellular response to resveratrol (1); cellular response to amyloid-beta (47); cellular response to L-glutamine (3); cellular response to bleomycin (2); cellular response to acetylcholine (47); cellular response to L-glutamate (8); cellular response to 3,3',5-triiodo-L-thyronine (2); cellular response to flavonoid (1); cellular response to glycine (2); cellular response to puromycin (1); cellular response to pyrimidine ribonucleotide (1)
